Organism: Rattus norvegicus
Source: Alliance of Genome Resources disease annotations
Evidence codes: IEA electronic annotation

Associated genes (1):
- Lat (linker for activation of T cells): implicated via orthology, IEA based on Lat (Mmu)

Disease: IgG4-related disease
An autoimmune disease that is characterized by tumefactive lesions, a dense lymphoplasmacytic infiltrate rich in IgG4-positive plasma cells, storiform fibrosis, obliterative phlebitis, autoimmune pancreatitis, and sometimes elevated serum IgG4 levels affecting various organs.
Identifier: DOID:0080356
Parent terms: is a autoimmune disease
